non-syndromic X-linked intellectual disability 104
Caenorhabditis elegans, Alliance of Genome Resources disease annotations

A non-syndromic X-linked intellectual disability characterized by global developmental delay, mild to severe intellectual disability with variable seizures, poor or absent speech, and behavioral problems in males that has material basis in hemizygous mutation in the FRMPD4 gene on chromosome Xp22.2.

Identifier: DOID:0112018
Synonyms: INTELLECTUAL DISABILITY, X-LINKED 104; MRX104; XLID104; X-linked intellectual developmental disorder 104; X-linked mental retardation 104
Parent terms: is a non-syndromic X-linked intellectual disability; is a X-linked recessive disease
Evidence codes: IEA electronic annotation

Associated genes (1):
- frm-8 (FERM and PDZ domain-containing protein 4): implicated via orthology, IEA based on FRMPD4 (Hsa)
